Organism: Caenorhabditis elegans
Source: Alliance of Genome Resources disease annotations
Evidence codes: IEA electronic annotation

Associated genes (7):
- suro-1 (Putative carboxypeptidase suro-1): implicated via orthology, IEA based on CPA6 (Hsa)
- T06A4.1 (Peptidase M14 domain-containing protein;Zinc carboxypeptidase A 1): implicated via orthology, IEA based on CPA6 (Hsa)
- T06A4.3 (Peptidase M14 domain-containing protein;ShKT domain-containing protein): implicated via orthology, IEA based on CPA6 (Hsa)
- W01A8.6 (Peptidase M14 domain-containing protein): implicated via orthology, IEA based on CPA6 (Hsa)
- Y18H1A.9 (Zinc carboxypeptidase A 1): implicated via orthology, IEA based on CPA6 (Hsa)
- Y59C2A.1 (Peptidase M14 domain-containing protein): implicated via orthology, IEA based on CPA6 (Hsa)
- ZC434.9 (ShKT domain-containing protein): implicated via orthology, IEA based on CPA6 (Hsa)

Disease: familial temporal lobe epilepsy 5
A temporal lobe epilepsy that has material basis in heterozygous mutation in the CPA6 gene on chromosome 8q13.
Identifier: DOID:0060752
Synonyms: ETL5
Parent terms: is a autosomal dominant disease; is a autosomal recessive disease; is a temporal lobe epilepsy
